PMC2825767__F2
Homo sapiens, Harmonizome dataset PFOCR Pathway Figure Associations 2023

Adrenal cholesterol biosynthesis pathway gene expression is globally underexpressed in the Chga knockout mouse (Pathway Figure Optical Character Recognition, )

Study: PMC2825767
Link: https://pfocr.wikipathways.org/figures/PMC2825767__F2.html
Set type: pathway

Genes (13):
- HMGCR (3-hydroxy-3-methylglutaryl-CoA reductase)
- CHGA (chromogranin A)
- FDPS (farnesyl diphosphate synthase)
- SQLE (squalene epoxidase)
- NSDHL (NAD(P) dependent 3-beta-hydroxysteroid dehydrogenase NSDHL)
- IDI1 (isopentenyl-diphosphate delta isomerase 1)
- SC5D (sterol-C5-desaturase)
- MVD (mevalonate diphosphate decarboxylase)
- DHCR7 (7-dehydrocholesterol reductase)
- MVK (mevalonate kinase)
- LSS (lanosterol synthase)
- FDFT1 (farnesyl-diphosphate farnesyltransferase 1)
- PMVK (phosphomevalonate kinase)
